Organism: Homo sapiens
Source: Harmonizome dataset GeneRIF Biological Term Annotations
Set type: biological term
Association: gene-biological term associations from literature-supported statements describing functions of genes
Measurement: association by literature curation

Genes (688):
ABCA4, ABCB1, ABCC1, ABCC2, ABCG2, ACE, ACE2, ACTN1, ADAM17, ADAM9, ADAMTSL3, ADIPOQ, ADIPOR1, ADIPOR2, ADM, ADORA1, ADORA2A, ADORA3, ADRA1A, AGTR1, AGTR2, AICDA, AIFM1, AIRE, AK7,
AKT2, ALDH1A1, ALDH3A1, ALOX15, ANK3, ANKRD30A, ANXA1, ANXA2, ANXA4, APC, APOA1, APOE, APOL2, AQP1, AQP5, AR, ARFRP1, ARMS2, ASCL1, ASIC1, ASIC2, ASIC3, ATOH1, ATP6AP2, AVPR2,
AZGP1, BARX1, BAX, BCAR1, BCL2, BCL2A1, BDKRB1, BDKRB2, BEST1, BIRC2, BIRC3, BIRC5, BMI1, BMP4, BMP7, BPIFA1, BRAF, BRCA1, BRCA2, BSG, C1QTNF5, C6orf89, CA9, CADM3, CALD1,
CAMP, CASP3, CASP5, CASP6, CBS, CCKBR, CCL14, CCL15, CCL17, CCL2, CCL20, CCL7, CCL8, CCND1, CCNE1, CCR2, CCR5, CCR9, CD109, CD14, CD274, CD34, CD3E, CD4, CD40,
CD44, CD46, CD59, CD74, CD86, CD8A, CDC42, CDH1, CDH17, CDH2, CDH3, CDKN1A, CDKN1B, CDKN2A, CDKN2B, CDX1, CDX2, CEACAM1, CEACAM5, CEBPB, CFLAR, CFTR, CHI3L1, CHRD, CHRM1,
CHRNA7, CLCA1, CLDN2, CLDN3, CLDN4, CLDN5, CLU, CMA1, CMTM5, CNR1, CNR2, CNTF, COL7A1, CRISP3, CRNN, CSE1L, CSF2, CTNNA1, CTNNB1, CTSL, CX3CR1, CXCL1, CXCL10, CXCL11, CXCL12,
CXCL14, CXCL16, CXCL2, CXCL8, CXCL9, CXCR1, CXCR3, CXCR4, CYGB, CYP19A1, CYP27A1, CYP2A13, CYP3A4, CYP7B1, CYSLTR1, CYSLTR2, DAB2, DAB2IP, DAZ1, DCLK1, DCT, DEFB1, DEFB103B, DEFB109A, DEFB4A,
DHX58, DICER1, DIO1, DKK1, DKK3, DKK4, DLL1, DMBT1, DNAJC5, DNMT1, DPP4, DRD2, DSG2, DUOX1, DUOX2, E2F1, ECE1, EDN1, EFNA3, EGF, EGFR, EHF, ELAVL1, ENAH, ENO1,
ENTPD2, EPCAM, EPHA2, EPHB2, EPO, EPS8, ERBB2, ERBB4, ESR1, ESR2, EZH2, EZR, F11R, F2R, F2RL1, FAAH, FABP6, FABP7, FAS, FASLG, FASN, FBLN2, FCER1A, FCER1G, FCGR1A,
FCGRT, FGF10, FGF2, FGF7, FGF9, FGFR2, FHIT, FHL1, FLG, FOS, FOXA1, FOXP3, FSCN1, FSHR, GABBR1, GAD1, GATA6, GCLC, GCRG224, GHRL, GHSR, GJB1, GJB2, GMNN, GPX2,
GREB1, GRHL2, GRM1, GSDMA, GSDMB, GSDMC, GSDMD, GSK3B, GSTP1, GZMB, H2BC12, HADHA, HBEGF, HCK, HES1, HES5, HGF, HIF1A, HIF1AN, HLA-G, HMGA1, HMGA2, HMGB1, HMOX1, HMOX2,
HOXA10, HOXB4, HPSE, HRAS, HRH2, HSD11B1, HSPA4, HSPB1, HSPD1, HVCN1, ICAM1, ICAM2, ID1, IFIH1, IFNB1, IFNG, IGF1, IGF1R, IGF2, IGF2BP3, IGH, IKBKB, IL13, IL15, IL17A,
IL19, IL1A, IL1B, IL22, IL32, IL33, IL4, IL4R, IL6, IL6ST, IL9, IL9R, ILK, INSL5, INSR, IRF3, ITGA6, ITGAM, ITGB1, ITGB2, JUN, KCNJ2, KCNN4, KCNQ1, KDR,
KEAP1, KL, KLF4, KLF5, KLK4, KLK7, KLRK1, KRAS, KRT10, KRT13, KRT18, KRT19, KRT20, KRT4, KRT7, KRT8, KSR1, LACRT, LAMA5, LCN1, LCT, LEF1, LEP, LGALS3, LGALS7,
LGALS9, LGR5, LIF, LINC00575, LMO4, LOC645468, LPO, LRIG1, LRIG2, LTF, LUM, LY6D, LYVE1, MAL, MAOA, MAP3K14, MAPK1, MAPK14, MAPK3, MAPK8, MAPK9, MAPKBP1, MARCKS, MAVS, MDK,
MERTK, MET, MFGE8, MGMT, MICA, MICB, MIF, MIR137, MIR143, MIR145, MIR155, MIR184, MIR200A, MIR200B, MIR205, MIR221, MIR222, MIR223, MIR31, MIR449A, MIR494, MITF, MKI67, MLH1, MME,
MMP1, MMP12, MMP2, MMP20, MMP28, MMP7, MMP9, MS4A8, MSH2, MSH3, MTAP, MTRR, MTTP, MUC1, MUC16, MUC2, MUC5AC, MUC5B, MYC, MYD88, MYO1A, MYO7A, MYOF, NCAM1, NECTIN4,
NES, NEWENTRY, NF2, NFE2L2, NFKB1, NGB, NGF, NGFR, NLRP3, NME9, NOD1, NOD2, NOG, NOS2, NOS3, NOTCH1, NOTCH2, NPM1, NPPC, NPS, NPSR1, NPY, NR1H3, NR1H4, NR2F2,
NR3C1, NR5A2, NT5E, NTRK1, OCLN, OPTC, OTX1, OTX2, OXT, P2RX7, PADI2, PAK6, PALLD, PALS1, PARK7, PARP1, PAX2, PAX8, PCA3, PCDH1, PCNA, PCSK5, PDE4D, PDE5A, PDE9A,
PDPN, PECAM1, PGLYRP1, PHLDA1, PI3, PIGR, PIK3CA, PIK3CG, PIM1, PLA2G6, PLAU, PLEKHA7, POU2F3, POU5F1, PPARG, PPIB, PRDX3, PRKAA1, PRKAA2, PRKCA, PRKCB, PRKCD, PRKCE, PRL, PROCR,
PTEN, PTGER3, PTGS1, PTGS2, PTH, PTK2, PTMA, PTPRC, PYY, QKI, RAB13, RAB27A, RAC1, RAP1A, RARA, RARB, RARG, RBP3, REG1A, REG1B, REG4, RELA, RGR, RHOA, RLBP1,
RPE65, RRM2B, S100A4, S100A7, S100A8, S100A9, SCGB3A2, SCNN1A, SCNN1B, SCNN1G, SCRIB, SDC1, SDC4, SELL, SERPINA1, SERPINB3, SERPINB4, SERPINB5, SERPINE1, SERPINF1, SFN, SFRP1, SFTPA1, SHH, SIRT1,
SIX1, SLC12A1, SLC14A1, SLC15A1, SLC15A2, SLC15A3, SLC15A4, SLC16A1, SLC16A4, SLC17A9, SLC19A2, SLC19A3, SLC26A6, SLC26A9, SLC2A1, SLC2A2, SLC30A4, SLC36A1, SLC39A2, SLC39A4, SLC4A11, SLC5A1, SLC5A2, SLC6A6, SLC7A1,
SLC9A3, SLPI, SMAD3, SMAD4, SNAI1, SOCS3, SOD3, SOX2, SOX9, SPAG11B, SPARC, SPIB, SPP1, SPTSSB, SQSTM1, SRC, SRD5A1, SST, ST14, STAT1, STAT3, STAT6, STXBP2, SYK, TAC1,
TACR1, TBP, TEAD1, TEK, TERT, TET2, TF, TFAP2A, TFDP2, TFF1, TFF3, TGFB1, TGFB2, TGFB3, TGFBR1, TGFBR2, TGM2, TH, THBD, THBS1, THRA, TIMP1, TIMP2, TIMP3, TJP1,
TLR1, TLR10, TLR2, TLR3, TLR4, TLR5, TLR8, TLR9, TMEM26, TMIGD2, TNC, TNF, TNFAIP6, TNFRSF13B, TNFRSF14, TNFRSF17, TNFRSF8, TNFSF10, TNFSF11, TNFSF12, TNFSF13, TNKS, TNXB, TOLLIP, TOP2A,
TP53, TP63, TP73, TPT1, TPX2, TRAF4, TRIM21, TRPA1, TRPV1, TRPV4, TRPV5, TRPV6, TSC22D1, TSLP, TTPA, TUB, TUBB3, TULP1, UCHL1, UGT1A6, UGT2A1, UGT2A2, UGT2A3, ULBP2, VASP,
VCAM1, VDR, VEGFA, VEGFC, VIM, VIP, VTCN1, WDR19, WNT5A, WNT7A, YY1, ZFP36, ZFYVE9

Gene list: epithelium
A membranous cellular tissue that covers a free surface or lines a tube or cavity of an animal body and serves especially to enclose and protect the other parts of the body, to produce secretions and excretions, and to function in assimilation. (BRENDA Tissue and Enzyme Source Ontology, BTO_0000416)
